Gene list: NCIH2030_LUNG
Species: Homo sapiens
Database: Harmonizome dataset CCLE Cell Line Proteomics
Description: Lung Adenocarcinoma cell line (Cancer Cell Line Encyclopedia)
Link: https://depmap.org/portal/cell_line/NCIH2030_LUNG
Set type: cell line
Association: gene-cell line associations by differential expression of genes across cell lines
Measurement: protein expression by mass spectrometry

Genes (322):
CASZ1, TYW1, IL10RB, AKAP5, MMP2, PDCD2L, STS, KCTD9, RUNDC1, RNF2, ALG1, ALKBH6, CLEC16A, SERPINB1, FZD2, ZSCAN21, NUB1, TMEM238, MNT, NRG1, EMG1, GNG12, PEF1, ZNF414, CCDC50,
PDLIM7, CEP164, PADI3, C22orf39, APIP, MAP7D2, MTHFSD, ECH1, STEAP1, CHCHD7, CCT2, LAMB3, CUEDC2, SOX13, INTS5, MOSPD1, RSAD1, KYAT3, GART, SCLT1, MAP4, ELF1, EIF4A1, COLGALT2, SP140,
TRMT10A, TRMU, AGPS, KRT75, TSPO, PPIL2, ZNF511, NDUFB9, RAB3IP, GALC, MAP1A, NKRF, NOS3, YBX2, CALD1, ATG14, OAT, RIGI, YRDC, CORO1B, MAML1, CUL1, RFLNB, NAAA, APOA1,
SNX16, GRB10, SERPINH1, SAFB2, CNOT4, CDK13, POLR2D, ZNF410, BMPR2, FAM193B, ALKBH8, TRIM8, AFF3, TNFAIP2, YEATS2, USP15, NGFR, PHB2, NRAS, PANK1, SSU72, SLPI, PDCD6, WBP4, RRP9,
PKMYT1, SSR1, ENTPD6, AIRIM, KDM4A, ZNF579, EPRS1, IKZF4, SNAP23, ZFYVE1, SLC38A9, NOL4L, OAF, GMEB1, PYROXD2, CNNM4, MAPK8IP3, GRK2, POSTN, CCDC88B, MED15, IRS1, PCNT, PYGL, MDH1,
ETFB, COPB2, REPS2, PLEKHA7, APMAP, UBE2B, SPIN2B, NONO, THUMPD2, PYCR3, TSC22D1, VCAM1, PPP4R2, TUBGCP2, RRAGB, PEBP1, TUSC2, AMPH, POMGNT1, SLC29A2, NDUFA11, NME7, RSF1, ARFIP1, MYO10,
SNRPB2, U2AF1, UBAP2, TOR1A, ZNF646, GLG1, DDX41, PTDSS2, PTGS1, LONP2, TMEM9B, TARS3, RUBCN, SMIM13, PEX3, VKORC1L1, HOOK2, COL6A3, BPNT1, CCT4, FOXJ2, PUM2, TSPYL1, DPP7, RANBP17,
HKDC1, RNASEH1, TMEM63A, SRPK2, ZNG1A, BANF1, ZMYND8, SRSF3, RFX7, TENT4A, PCBP2, NDEL1, MAP9, RPS17, TNFAIP8, PPL, JUNB, MYL6B, POLR3H, PGRMC1, FAM20B, CYP51A1, CHST3, WDR1, ABCF2,
MAP4K5, RPL27A, TMLHE, UROS, OGFOD2, ZBTB7B, SNX18, NHLRC2, CETN2, PSMC5, PKP1, ANKRD40, NOP2, MRPL45, ATRIP, USP13, TCOF1, TBCEL, GPD1L, PITHD1, CMTR1, KDM5B, FBXO11, AK5, PHIP,
FBXL19, SLC12A5, AGO2, ISY1, TAFAZZIN, SLC6A2, PTPN14, HUWE1, PHACTR2, MMS19, MRPL27, IRF2BP2, RREB1, RAB5A, GPC4, GPKOW, STK24, PCNA, SIL1, AP3D1, MAP1S, LGALS9C, FAM50A, EBF4, CBLB,
DDX19B, CD276, TTC12, SH3RF1, NBN, LRRC8D, ZDHHC2, ACTR8, SULT1A1, PLCB3, COX7B, TRIM25, TBC1D24, HMOX2, PAPSS2, DCAF8L2, ZMYM4, CENPI, GALNT12, LRMDA, MTRR, YBX3, PTGES2, TXLNA, SNRNP48,
TFDP1, RALGAPA2, ASS1, COL5A1, RUVBL1, ILF2, FANCD2, CREB3L2, SDE2, FHIP2A, PLTP, UBA1, PLOD1, GPSM1, RPL4, CIAO2B, TRAPPC8, ZBED1, THOC7, PSMB5, ST6GAL1, NAXD, HID1, TSR2, NUP58,
GMPS, RNF113A, RAD51AP1, AFDN, SULF2, SEMA4D, KLK6, PRR11, B3GNT2, MRTFB, PWP1, MRPS18C, LSM10, LRG1, EPB41L1, WASHC2C, ATM, TTC13, PIK3C2A, TRPC1, CSNK1D, LSM14B
